microRNA set: GO0015986 atp synthesis coupled proton transport
Species: Homo sapiens
Database: miEAA, miRWalk GO mature

microRNAs (12):
hsa-miR-335-5p, hsa-miR-10a-5p, hsa-miR-629-5p, hsa-miR-185-5p, hsa-miR-877-5p, hsa-miR-16-5p, hsa-miR-103a-3p, hsa-miR-125a-5p, hsa-miR-92b-3p, hsa-miR-1260b, hsa-miR-744-5p, hsa-miR-149-5p
